resistant to protein aggregation induced paralysis WBPhenotype:0001936
Caenorhabditis elegans, WormEnrichr library RNAi Phenotypes WormBase 2018

Set type: genes associated with a phenotype

Genes (25):
- csn-5 (COP9 signalosome complex subunit 5)
- swan-1 (WD_REPEATS_REGION domain-containing protein)
- agef-1 (SEC7 domain-containing protein)
- cul-6 (Cullin-6)
- egl-9 (Hypoxia-inducible factor prolyl hydroxylase)
- skr-9 (Skp1-related protein)
- Y47D7A.13 (Prion-like-(Q/N-rich)-domain-bearing protein)
- C10E2.2 (F-box domain-containing protein)
- fsn-1 (F-box/SPRY domain-containing protein 1)
- csn-4 (COP9 signalosome complex subunit 4)
- rft-2 (Riboflavin transporter;Riboflavin transporter rft-2)
- vhl-1 (von Hippel-Lindau tumor suppressor homolog)
- skr-1 (Skp1-related protein)
- C30F2.2 (RING-type domain-containing protein)
- rft-1 (Riboflavin transporter rft-1)
- csn-1 (COP9 signalosome complex subunit 1)
- fbxl-1 (F-box/LRR-repeat protein fbxl-1)
- ufd-2 (Ubiquitin conjugation factor E4 ufd-2)
- C18B12.4 (RING-type domain-containing protein)
- etc-1 (E3 ubiquitin-protein ligase etc-1)
- skr-10 (Skp1-related protein)
- K11D2.1 (RCC1 domain-containing protein 1)
- skr-7 (Skp1-related protein)
- skr-8 (Skp1-related protein)
- trx-1 (Thioredoxin-1)
